Organism: Drosophila melanogaster
Source: Alliance of Genome Resources curated wild-type expression

Genes expressed here (4):
- Dad (Daughters against dpp): (adult stage, in situ reporter) PMID:23733344
- Delta (delta): (adult stage, in situ reporter) PMID:23733344
- lab (labial): (adult stage, immunohistochemistry) PMID:23733344
- upd3 (unpaired 3): (adult stage, in situ reporter) PMID:23733344

Structure: adult midgut region R3b
Subregion at the middle zone of the adult midgut region R3. It is composed of copper cells (cuprophilic cells) interspersed with interstitial cells. The anterior region R3a is distinguishable from R3b by gene expression.
Identifier: FBbt:00110899
Synonyms: region C of the adult middle midgut
Parent terms: is a adult midgut region; part of adult midgut region R3ab
